MPHOSPH8 (Homo sapiens): relations recorded in MSigDB transcription factor motif sets

MPHOSPH8 has its expression controlled by SP1.